PHF1
Homo sapiens, Harmonizome dataset Pathway Commons Protein-Protein Interactions

PHD finger protein 1. This gene encodes a Polycomb group protein. The protein is a component of a histone H3 lysine-27 (H3K27)-specific methyltransferase complex, and functions in transcriptional repression of homeotic genes. The protein is also recruited to double-strand breaks, and reduced protein levels results in X-ray sensitivity and increased homologous recombination. Multiple transcript variants encoding different isoforms have been found for this gene. [provided by RefSeq, May 2009] (NCBI Entrez Gene Database, 5252)

Link: http://www.ncbi.nlm.nih.gov/gene/5252
Set type: interacting protein
Association: protein-protein associations from low-throughput or high-throughput protein-protein interaction data
Measurement: association by data aggregation

Genes (26):
THAP1, SUMO1, RBPMS, UBC, EZH2, EED, NCR1, SUZ12, H3-3A, H3C15, TFCP2, HIC1, ELAVL1, DHX9, DDB1, SMC1A, CUL4B, JARID2, TP53, DYSF, XRCC5, H3C2, NEK6, RBBP7, XRCC6,
RAD50
